Organism: Pseudomonas aeruginosa PAO1
Source: Gene Ontology annotations
Aspect: biological process
Evidence codes: IBA biological aspect of ancestor; IEA electronic annotation

Genes annotated directly (1):
- putA (bifunctional proline dehydrogenase/pyrroline-5-carboxylate dehydrogenase): involved in, IEA; IBA

GO term: L-proline catabolic process
The chemical reactions and pathways resulting in the breakdown of L-proline.
Identifier: GO:0006562
Synonyms: proline breakdown; proline catabolism; proline degradation
Parent terms: is a L-proline metabolic process; is a amino acid catabolic process; is a proteinogenic amino acid catabolic process
